Organism: Homo sapiens
Source: ChEA3 tissue library, hematopoietic
Content: genes co-expressed with the factor in samples of this tissue

Co-expressed genes (300):
ELK1P1, RP11-541H12.1, AC002523.1, DUX4L31, GHC-1077H7.2, KRTAP15-1, RP1-37N7.6, OR5AW1P, AC005178.1, RP11-757O6.4, ETDB, RCC2P3, AC093166.2, CNN2P7, RP11-368J22.2, ELAPOR1, RP11-290L1.6, RP11-554D14.5, OBP2A, OR5I1, ACOT11, AKR1B1P7, RP11-346I3.2, MEMO1P5, MTND3P20,
RP11-77B22.1, RPS20P23, RP11-528M18.3, RP11-1315F8.2, GS1-383H3.6, RP11-369J21.11, MTND1P18, RPL38P3, PCDHGB9P, AC010141.4, RPSAP27, RPL14P3, ASRGL1, RP11-38O14.5, RP11-1281K21.2, CTC-344H19.6, RP11-74M13.5, IMPDH1P11, RP4-743O11.1, SFTA2, OR10G3, CFL1P6, CHORDC2P, MTND4P5, RP11-407A16.8,
C6orf141, RP11-333E13.4, TOGARAM2, OR51A7, SOCS5P3, TRIM16L, OR2AH1P, CTC-490E21.12, RP11-372K20.1, RP11-527L4.9, MAPK6P2, BOD1L2, SYNE4, GALR1, RP11-1109M24.15, SLC25A6P1, HINFP, RPL29P32, KRTAP13-3, OR7H1P, TRIM53CP, OR4F15, OPHN1, HRG, PLA2G4C,
RP11-2I17.1, RP11-30P21.2, RP11-1217F2.9, RPP14, BCAS4, TMEM40, FGF13, MTCO1P47, RP3-449O17.1, NUGGC, GCG, RP11-370B6.1, SLC19A3, HTRA4, IL2, CTD-2651B20.5, RORB, GPHA2, OR52I2, ZNF674, TMC4, MTND5P24, TRMT10B, CA5A, SLC29A4,
SLC27A1, TYRO3, MARVELD3, C9orf85, FKBP4P7, MRPL9P1, PLEKHA8P1, SPATA6L, LIPT1, RP11-96L14.7, TMEM233, RP11-536C10.1, LRFN3, DENND2A, MCF2L2, FOXN1, NT5DC3, ADAMTS4, PCDHGA8, GFOD2, NPFFR1, NR1I3, NEDD4, YIPF4, RP11-124L9.2,
PCDHA4, AKR1B15, FAM110D, SCD5, XPNPEP3, XRCC2, LINC00680, NPY2R, CMB9-22P13.1, SVOP, ZNF793, SLC1A6, PDE4C, AS3MT, BCL2L15, GNRHR2, CHST9, SSTR2, OR2A13P, METTL2B, TACC2, CHRM5, PHYHD1, SLC4A1AP, SLC52A3,
SRGAP3, ORC4, TSLIG1, ARPIN, PLPP2, KCNJ6, TOB2P1, SHISA9, MOBP, GTF2IRD2, DRAXIN, CTD-2245F17.3, TTLL13, GHR, RP11-85L21.5, NICN1, HAP1, ADAM29, SCAI, PTPN3, EFCAB6, SGTB, SLC4A8, RRN3P1, SERPINA10,
RP11-192H23.4, HERC2P8, PKD1L2, STEEP1, ZDHHC13, TAS1R1, OR2W6P, SH2D3A, CDC20B, RP11-125A15.3, HERC2P5, PRRG4, ZNF382, ABCC6, CPT1C, CFAP92, KCNJ5, WDPCP, IYD, OPA3, SELENOWP1, ABCC9, PPP5D1P, AC073065.3, CYP27C1,
MOGAT3, SEC14L6, RP11-775L16.1, CFHR1, TSHZ2, TMEM130, RP11-460E7.8, RP11-478C1.8, CA6, RP11-111M22.2, FRMPD1, BNIP3P28, MYO15A, TMEM120B, CYP2B6, CCDC162P, RP11-169L17.3, ATP6V0D2, SCN3B, KCNK3, AP4S1, ACTR3B, SCIN, RP11-364L4.1, TOGARAM1,
MS4A10, RP11-597G23.1, TRIM51JP, RP11-1070B7.1, RP11-744H18.1, WTIP, PCDHA10, ENO3, CFAP221, CFAP69, C4orf36, MOCOS, ITPRIPL1, GSDMA, PCDHGB2, PTGR2, FER1L4, CHST6, NOS1, TLCD2, TINAGL1, ZNF19, CEP78, HSD3B1, EML1,
ADAMTSL3, SLC12A2, MACROD2, EMP2, TOR1AIP2, ZNF835, CYP4B1, FSIP2, FFAR4, CRNN, ZNF585B, CYP1A2, GJC1, KSR2, SLC25A45, TIPE3, GNAL, FMC1, VENTX, SLC19A4P, ACBD7, MAS1, RP11-489M13.3, CYP3A43, GUSBP10,
AC079781.7, PDLIM3, DMD, AMT, ZNF774, PGBD4, STMND1, FBP2, BMPR1A, PRKN, ASTN2, RPS6P2, TCF23, PROSER3, UGT8, AL353662.1, AC113404.1, RP1-296G17.3, FAAP20, SYNPO2L, RP11-327P2.7, HTN1, KPNA5, CTD-2369P2.10, ZNF519

Transcription factor: ZNF585A (zinc finger protein 585A)
